Organism: Homo sapiens
Source: Rat Genome Database disease ontology annotations
Evidence codes: IAGP association of genotype and phenotype

Genes annotated directly (1):
- TRPV4 (transient receptor potential cation channel subfamily V member 4): IAGP from ClinVar PMID:20425821

Disease: Skeletal Dysplasia And Progressive Central Nervous System Degeneration, Lethal
Identifier: DOID:9004825
Parent terms: is a bone development disease; is a central nervous system disease; is a Nerve Degeneration
